Organism: Homo sapiens
Source: Enrichr library DisGeNET
Set type: genes associated with a disease
Resource: https://www.disgenet.org

Genes (28):
MYO15A POU4F3 KCNJ10 FOXI1 KCNE1 WFS1 USH2A MRPS7 PTGDS KCNQ1 MITF MYO7A CLPP GJB2 USH1C SLC26A4 CD38 SNAI2 PAX3 GJB6 ADGRV1 IGF1 LRTOMT MAP3K7 PDZD7
GJB3 FGF3 PCDH15

Gene set: Congenital sensorineural hearing loss
